Gene list: cellular amide metabolic process (GO:0043603)
Species: Drosophila melanogaster
Database: FlyEnrichr library GO Biological Process 2018
Set type: genes annotated to a Gene Ontology biological process

Genes (10):
Mulk nSMase CG7791 ORMDL svr CG11771 CG8132 CG7430 CG4678 Cerk
